RUNX3 regulates CDKN1A transcription
Homo sapiens, Harmonizome dataset Reactome Pathways 2024

Link: https://reactome.org/PathwayBrowser/#/R-HSA-8941855
Set type: pathway
Association: protein-pathway associations from curated pathways
Measurement: association by literature curation

Genes (7):
CDKN1A RUNX3 SMAD3 SMAD4 TGFB1 TP53 ZFHX3
